Organism: Homo sapiens
Source: Harmonizome dataset Pathway Commons Protein-Protein Interactions
Set type: interacting protein
Association: protein-protein associations from low-throughput or high-throughput protein-protein interaction data
Measurement: association by data aggregation

Genes (37):
CSNK2A1, IGF2, KLK2, KLK3, IGFALS, PRKDC, PLG, LTBP1, FN1, IGF1R, GPI, IGFBP5, KLK1, IGFBP2, CTSG, TF, RXRA, GZMH, GTF3C1, VTN, ADAM12, PAPPA2, EGFR, F2, MMP1,
KPNB1, NRF1, CAV1, CTSD, KLK13, MMP3, IGF1, KLKB1, POLA2, COL1A1, MMP2, CD44

Gene set: IGFBP3
insulin-like growth factor binding protein 3. This gene is a member of the insulin-like growth factor binding protein (IGFBP) family and encodes a protein with an IGFBP domain and a thyroglobulin type-I domain. The protein forms a ternary complex with insulin-like growth factor acid-labile subunit (IGFALS) and either insulin-like growth factor (IGF) I or II. In this form, it circulates in the plasma, prolonging the half-life of IGFs and altering their interaction with cell surface receptors. Alternate transcriptional splice variants, encoding different isoforms, have been characterized. [provided by RefSeq, Jul 2008] (NCBI Entrez Gene Database, 3486)
Link: http://www.ncbi.nlm.nih.gov/gene/3486
